increased cardiovascular system tumor incidence
Mus musculus (genes given as human orthologs), Harmonizome dataset MPO Gene-Phenotype Associations

greater than the expected number of tumors originating in the cardiovascular system in a given population in a given time period (Mammalian Phenotype Ontology, MP_0010291)

Link: http://www.informatics.jax.org/searches/Phat.cgi?id=MP:0010291
Set type: phenotype
Association: gene-phenotype associations from phenotyping studies of knockout mice
Measurement: association by various assays depending on phenotype

Genes (35):
- ACTB (actin beta)
- ATAD5 (ATPase family AAA domain containing 5)
- BUB1B (BUB1 mitotic checkpoint serine/threonine kinase B)
- CDKN1A (cyclin dependent kinase inhibitor 1A)
- CDKN2A (cyclin dependent kinase inhibitor 2A)
- CDKN2C (cyclin dependent kinase inhibitor 2C)
- FBXO4 (F-box protein 4)
- FLT3 (fms related receptor tyrosine kinase 3)
- FOXO3 (forkhead box O3)
- GNMT (glycine N-methyltransferase)
- HMGN1 (high mobility group nucleosome binding domain 1)
- HTATIP2 (HIV-1 Tat interactive protein 2)
- IQGAP2 (IQ motif containing GTPase activating protein 2)
- KRAS (KRas proto-oncogene, GTPase)
- MAD1L1 (mitotic arrest deficient 1 like 1)
- MET (MET proto-oncogene, receptor tyrosine kinase)
- MSH2 (mutS homolog 2)
- NOTCH1 (notch receptor 1)
- PINX1 (PIN2 (TERF1) interacting telomerase inhibitor 1)
- PMS2 (PMS1 homolog 2, mismatch repair system component)
- PRDM2 (PR/SET domain 2)
- PRDX1 (peroxiredoxin 1)
- PRKAR1A (protein kinase cAMP-dependent type I regulatory subunit alpha)
- PTCH1 (patched 1)
- PTEN (phosphatase and tensin homolog)
- RINT1 (RAD50 interactor 1)
- STK11 (serine/threonine kinase 11)
- TNK1 (tyrosine kinase non receptor 1)
- TP53 (tumor protein p53)
- TP53BP2 (tumor protein p53 binding protein 2)
- TP73 (tumor protein p73)
- TSC1 (TSC complex subunit 1)
- TSC2 (TSC complex subunit 2)
- TUSC2 (tumor suppressor 2, mitochondrial calcium regulator)
- VHL (von Hippel-Lindau tumor suppressor)
